ZNF469 (zinc finger protein 469)
Homo sapiens, ChEA3, ARCHS4 co-expression library

Content: the 300 genes whose expression follows the factor's most closely across public RNA-seq samples

Co-expressed genes (300):
COL1A1, COL6A1, COL6A2, COL5A1, LOXL2, PXDN, COL6A3, MRC2, ADGRA2, EMILIN1, CD248, SERPINH1, LOXL1, EHD2, EFEMP2, CKAP4, COL12A1, COL16A1, MXRA8, FBN1, FKBP10, COL4A2, TAGLN, COL1A2, GAS6,
CAVIN1, CREB3L1, PDGFRB, NID2, GPC1, SCARF2, LTBP2, VASN, ACTN1, LRP1, FSTL1, MYH9, FOXL1, LOX, RCN3, CHPF2, SYDE1, TIMP2, FN1, ADAMTS2, LAMC1, TPM4, MICAL2, MMP14, SH3PXD2A,
ITGA11, PLOD1, SPARC, BMP1, TRAM2, EXT1, MYL9, P3H3, PARVA, MFGE8, BGN, SSC5D, LAMB2, JCAD, AFAP1, FRMD6, RRBP1, PDLIM7, FOXF1, FLNA, PCOLCE, CDH11, CALD1, MMP2, TRIO,
MRGPRF, EVC, SLC12A4, PCDHGB5, NDST1, GREM1, NIBAN2, COL5A2, QSOX1, ARHGEF17, VEGFC, TLN1, LTBP1, TGFB1I1, TPM2, MYOF, IGFBP4, MYO1C, IGFBP5, CTHRC1, PLXNB2, LAMB1, ADAMTS12, ITGB1, ZC3H7B,
KIRREL1, CRIM1, ABL1, ITGA5, COL4A1, DKK3, DDR2, BCAR1, THBS2, HEG1, NCOR2, MYLK, ALDH1L2, CD151, BDKRB2, CNOT12, SEC61A1, MARVELD1, POSTN, SKI, CCDC80, PTK7, RAB11FIP5, TGFBI, AEBP1,
HDLBP, SDF4, INHBA, TNRC18, DAPK3, ITGB5, LASP1, CHRM2, PRRX1, CLIC4, PIP5K1C, FOXD1, WNT5B, THBS1, WDR1, CDC42BPB, CALU, INF2, CHPF, FBLN2, ANTXR1, KANK2, GALNT2, STC2, COL3A1,
ECE1, SMTN, GALNT10, PLEC, CLMP, CEMIP, TNS3, NTN4, PALLD, THY1, ELN, APCDD1L, TMEM184B, ATP2B4, ANKRD52, ZYX, FOXC2, PALM2AKAP2, NOTCH3, INPPL1, MEGF6, AMOTL2, RAI14, ABCC1, COL18A1,
ENG, GPX8, PIEZO1, SH3BP4, ITGAV, CDC42EP1, GALNT5, TSPAN4, CTIF, WNT5A, RHBDF1, ANXA6, CHST3, FBLN5, ZDHHC8, LPAR1, SLC39A13, SCAF1, CCN2, PLXND1, LZTS2, DLC1, LTBP3, ATP10A, ADAMTS7,
LAMP1, ARSJ, BCL9L, NFIC, SH3GL1, OSMR, CIC, GPR176, IGFBP7, NID1, CSRP1, CCND1, P3H1, PAMR1, ARHGAP23, PXDC1, ADAM9, POFUT2, MPRIP, MYO9B, LAMA4, TUBB6, TAOK2, EVA1B, GPSM1,
SMAD3, SORBS3, PHLDB1, TNC, MAP4, SELENON, RECK, MXRA5, RAI1, ITGBL1, LGALS1, ACTN4, IRS1, SNX18, FERMT2, SEPTIN11, TWIST2, TWSG1, CSPG4, LATS2, FKBP9, TNFRSF10D, CCN1, LIMS2, TFE3,
SHC1, TRPA1, SSH1, PLOD3, CD276, ZBTB47, FSCN1, ATP8B2, PODN, LRP10, ARFGAP1, PDE5A, PPP1R12C, CD81, CAPN2, NCKAP5L, P4HB, TEAD3, PRRX2, FBLIM1, ITPRIPL2, SCARA3, WIZ, GLIS2, NT5E,
LMF2, RUSC2, MAFK, KDELR3, VCL, FLNC, TRIOBP, HSPG2, AHRR, SERPINE1, NFIX, NACC1, SLC16A3, PKD1P1, NUCB1, RPS6KA2, MAP7D1, ZCCHC24, ACTA2, CENPB, ADAMTS1, CLIP2, MXRA7, RRAS, ATN1
